# Rubella

Organism: Homo sapiens
Source: Harmonizome dataset HuGE Navigator Gene-Phenotype Associations
Set type: phenotype
Association: gene-phenotype associations by automated GWAS curation
Measurement: genetic association by text-mining

A viral infectious disease that results_in infection located_in skin, has_material_basis_in Rubella virus, which is transmitted_by droplet spread of oronasal secretions from the infected person through coughing and sneezing, and transmitted_by congenital method. The infection has_symptom rash on the face which spreads to the trunk and limbs, has_symptom fever, has_symptom lymphadenopathy, has_symptom joint pains, has_symptom headache, and has_symptom conjunctivitis. (Human Disease Ontology, DOID_8781)

Genes (19):
- TNFRSF1A (TNF receptor superfamily member 1A)
- TNF (tumor necrosis factor)
- BTN3A3 (butyrophilin subfamily 3 member A3)
- IL12RB2 (interleukin 12 receptor subunit beta 2)
- IL1RN (interleukin 1 receptor antagonist)
- IL12B (interleukin 12B)
- IL6 (interleukin 6)
- IL2RA (interleukin 2 receptor subunit alpha)
- IL2RB (interleukin 2 receptor subunit beta)
- IFNAR2 (interferon alpha and beta receptor subunit 2)
- IL10RB (interleukin 10 receptor subunit beta)
- ADAR (adenosine deaminase RNA specific)
- IL1B (interleukin 1 beta)
- IL4R (interleukin 4 receptor)
- IFNB1 (interferon beta 1)
- PVR (PVR cell adhesion molecule)
- IL18R1 (interleukin 18 receptor 1)
- BTN2A1 (butyrophilin subfamily 2 member A1)
- TNFRSF1B (TNF receptor superfamily member 1B)
